# Monkeypox virus Zaire-96-I-16 D16L (gene: D16L)

Organism: Homo sapiens
Source: Enrichr library Virus-Host PPI P-HIPSTer 2020
Set type: human proteins that interact, or are predicted to interact, with a virus or viral protein
Resource: http://phipster.org/

Genes (98):
ENAH ITGA4 KLHL14 STAT1 EZR KLHL18 UBC KLHDC8B FASLG KLHL36 KLHDC10 KLHL8 KLHL2 KLHL26 VARS1 KLHL17 STMN4 RABEPK ARRB2 KLHL7 LZTR1 HLA-DMA KLHL6 RAD23B KLHL35
FN1 KIR3DS1 KLHL31 LILRB2 KLHL5 KLHL1 ARHGEF11 KLHL13 KLHL21 KBTBD12 KLHL12 FBXO11 MSN EVL DIAPH3 KLHDC1 KEAP1 VCAM1 HSPA5 KLHL3 MEX3C FBXO42 PFAS HOXB2 DIAPH1
DAAM1 MEGF8 HCFC1 CSNK2A1 KLHL27 WASF1 BAG3 KLHL29 KLHL20 CCIN TRIM28 UBD SRPK2 GAN KLHDC8A SQSTM1 KLHL10 DEFA6 ARHGEF4 HCFC2 PDE4D SRC KBTBD7 KLHL15 KLHL22
IVNS1ABP TBP KLHL33 KLHL32 CD8A ENC1 EGFR EP300 DTX3 STAT3 AHCY KLHDC3 KLHL4 KLHL9 B2M YLPM1 KLHL38 KLHL25 GRB2 FMNL1 KLHL40 KBTBD2 CDK2
